Gene list: TGBC24TKB
Species: Homo sapiens
Database: Harmonizome dataset COSMIC Cell Line Gene CNV Profiles
Description: A immortal human cell line cell that has the characteristics: Japanese gallbladder carcinoma established from metastated ascite. Cell growth is slow. (Cell Line Ontology, CLO_0050018)
Set type: cell line
Association: gene-cell line associations by copy number variation of gene across cell lines
Measurement: copy number variation by microarray

High copy number (137):
- IFIH1 (interferon induced with helicase C domain 1)
- GCA (grancalcin)
- FAP (fibroblast activation protein alpha)
- G6PC2 (glucose-6-phosphatase catalytic subunit 2)
- HOXD-AS2 (HOXD cluster antisense RNA 2)
- MIR10B (microRNA 10b)
- CERS6 (ceramide synthase 6)
- GSPT1 (G1 to S phase transition 1)
- TXNDC11 (thioredoxin domain containing 11)
- EVX2 (even-skipped homeobox 2)
- SNX29 (sorting nexin 29)
- TNFRSF17 (TNF receptor superfamily member 17)
- BCAR4 (breast cancer anti-estrogen resistance 4)
- LOC100130691
- SNN (stannin)
- HOXD10 (homeobox D10)
- HOXD13 (homeobox D13)
- HOXD12 (homeobox D12)
- MIR3128 (microRNA 3128)
- ZC3H7A (zinc finger CCCH-type containing 7A)
- CERS6-AS1 (CERS6 antisense RNA 1)
- HOXD11 (homeobox D11)
- MIR4774 (microRNA 4774)
- MIR1246 (microRNA 1246)
- HOXD3 (homeobox D3)
- HOXD1 (homeobox D1)
- MIR4437 (microRNA 4437)
- UBE2E3 (ubiquitin conjugating enzyme E2 E3)
- MTX2 (metaxin 2)
- CWC22 (CWC22 spliceosome associated protein)
- HNRNPA3 (heterogeneous nuclear ribonucleoprotein A3)
- SPC25 (SPC25 component of NDC80 kinetochore complex)
- NMI (N-myc and STAT interactor)
- AGPS (alkylglycerone phosphate synthase)
- NOSTRIN (nitric oxide synthase trafficking)
- IFT70B (intraflagellar transport 70B)
- LNPK (lunapark, ER junction formation factor)
- XIRP2 (xin actin binding repeat containing 2)
- HOXD4 (homeobox D4)
- HOXD9 (homeobox D9)
- HOXD8 (homeobox D8)
- SCN7A (sodium voltage-gated channel alpha subunit 7)
- RSL1D1 (ribosomal L1 domain containing 1)
- RBM43 (RNA binding motif protein 43)
- ABCB11 (ATP binding cassette subfamily B member 11)
- MIR1258 (microRNA 1258)
- IFT70A (intraflagellar transport 70A)
- TFPI (tissue factor pathway inhibitor)
- GALM (galactose mutarotase)
- STRN (striatin)
- ZNF804A (zinc finger protein 804A)
- SULT6B1 (sulfotransferase family 6B member 1)
- VIT (vitrin)
- THUMPD2 (THUMP domain 2 tRNA and snRNA guanosine methyltransferase)
- FEZ2 (fasciculation and elongation protein zeta 2)
- EIF2AK2 (eukaryotic translation initiation factor 2 alpha kinase 2)
- SRSF7 (serine and arginine rich splicing factor 7)
- DHX57 (DExH-box helicase 57)
- CDKL4 (cyclin dependent kinase like 4)
- MIR561 (microRNA 561)
- MORN2 (MORN repeat containing 2)
- SLC8A1-AS1 (SLC8A1 antisense RNA 1)
- GEMIN6 (gem nuclear organelle associated protein 6)
- CALCRL (calcitonin receptor like receptor)
- SLC8A1 (solute carrier family 8 member A1)
- GULP1 (GULP PTB domain containing engulfment adaptor 1)
- TMEM178A (transmembrane protein 178A)
- PRKD3 (protein kinase D3)
- NDUFAF7 (NADH:ubiquinone oxidoreductase complex assembly factor 7)
- GPATCH11 (G-patch domain containing 11)
- QPCT (glutaminyl-peptide cyclotransferase)
- SNRNP48 (small nuclear ribonucleoprotein U11/U12 subunit 48)
- CEBPZ (CCAAT enhancer binding protein zeta)
- DSP (desmoplakin)
- RIOK1 (RIO kinase 1)
- RMDN2 (regulator of microtubule dynamics 2)
- LOC375196 (uncharacterized LOC375196)
- ZNF385B (zinc finger protein 385B)
- ITPRID2 (ITPR interacting domain containing 2)
- FRZB (frizzled related protein)
- TTN (titin)
- CDC42EP3 (CDC42 effector protein 3)
- CERKL (CERK like autophagy regulator)
- DNAJC10 (DnaJ heat shock protein family (Hsp40) member C10)
- MIR548N (microRNA 548n)
- PDE1A (phosphodiesterase 1A)
- ARHGEF33 (Rho guanine nucleotide exchange factor 33)
- ITGA4 (integrin subunit alpha 4)
- RBM45 (RNA binding motif protein 45)
- SOS1 (SOS Ras/Rac guanine nucleotide exchange factor 1)
- PPP1R1C (protein phosphatase 1 regulatory inhibitor subunit 1C)
- DUSP19 (dual specificity phosphatase 19)
- OSBPL6 (oxysterol binding protein like 6)
- NEUROD1 (neuronal differentiation 1)
- SNORA17B (small nucleolar RNA, H/ACA box 17B)
- PLEKHA3 (pleckstrin homology domain containing A3)
- NCKAP1 (NCK associated protein 1)
- SESTD1 (SEC14 and spectrin domain containing 1)
- TTN-AS1 (TTN antisense RNA 1)
- PJVK (pejvakin)
- FKBP7 (FKBP prolyl isomerase 7)
- PDE11A (phosphodiesterase 11A)
- PRKRA (protein activator of interferon induced protein kinase EIF2AK2)
- CCDC141 (coiled-coil domain containing 141)
- NUP35 (nucleoporin 35)
- FSIP2 (fibrous sheath interacting protein 2)
- ZSWIM2 (zinc finger SWIM-type containing 2)
- KCNH7 (potassium voltage-gated channel subfamily H member 7)
- SLC38A11 (solute carrier family 38 member 11)
- SCN1A (sodium voltage-gated channel alpha subunit 1)
- COBLL1 (cordon-bleu WH2 repeat protein like 1)
- SCN3A (sodium voltage-gated channel alpha subunit 3)
- GRB14 (growth factor receptor bound protein 14)
- SNORA70F (small nucleolar RNA, H/ACA box 70F)
- SCN2A (sodium voltage-gated channel alpha subunit 2)
- SCN9A (sodium voltage-gated channel alpha subunit 9)
- CCDC148 (coiled-coil domain containing 148)
- PKP4 (plakophilin 4)
- UPP2 (uridine phosphorylase 2)
- CCDC148-AS1 (CCDC148 antisense RNA 1)
- NFE2L2 (NFE2 like bZIP transcription factor 2)
- LITAF (lipopolysaccharide induced TNF factor)
- CRIM1 (cysteine rich transmembrane BMP regulator 1)
- KCNJ3 (potassium inwardly rectifying channel subfamily J member 3)
- MAP4K3 (mitogen-activated protein kinase kinase kinase kinase 3)
- ACVR1 (activin A receptor type 1)
- HEATR5B (HEAT repeat containing 5B)
- LOC100288911
- LOC728730
- BMP6 (bone morphogenetic protein 6)
- MIR4444-1 (microRNA 4444-1)
- ITGAV (integrin subunit alpha V)
- FAM171B (family with sequence similarity 171 member B)
- ZC3H15 (zinc finger CCCH-type containing 15)
- MIR4509-1 (microRNA 4509-1)
- SNORD77 (small nucleolar RNA, C/D box 77)
- SNORD112 (small nucleolar RNA, C/D box 112)

Low copy number (5):
CTNNA1, ERN1, LOC441601, PSG4, LOC284344
